Organism: Nakaseomyces glabratus CBS 138
Source: Gene Ontology annotations
Aspect: biological process
Evidence codes: IEA electronic annotation

Genes annotated directly (3):
- ADE2 (phosphoribosylaminoimidazole carboxylase ADE2): acts upstream of or within, IEA
- CAGL0H07887g: acts upstream of or within, IEA
- CAGL0K04499g: acts upstream of or within, IEA

GO term: 'de novo' IMP biosynthetic process
The chemical reactions and pathways resulting in the formation of IMP, inosine monophosphate, by the stepwise assembly of a purine ring on ribose 5-phosphate.
Identifier: GO:0006189
Synonyms: 'de novo' IMP anabolism; 'de novo' IMP biosynthesis; 'de novo' IMP formation; 'de novo' IMP synthesis
Parent terms: is a IMP biosynthetic process
